Transcription factor: FOXF2 (forkhead box F2)
Species: Homo sapiens
Database: TFLink, small- and large-scale evidence

Targets (15):
BAMBI, CXCL12, GLI2, HOXA2, HPCAL1, ITGB1, MT1E, MT1F, MYLK3, PDGFA, PSG7, RAB40B, RBFOX1, SLC35H1, WASF2
